GO term: protein folding
Species: Candida dubliniensis CD36
Database: Gene Ontology annotations
Description: The process of assisting in the covalent and noncovalent assembly of single chain polypeptides or multisubunit complexes into the correct tertiary structure.
Identifier: GO:0006457
Parent terms: is a cellular process; part of protein maturation
Child terms with annotated genes: 'de novo' protein folding (1); protein refolding (1)
Aspect: biological process
Evidence codes: IEA electronic annotation

Genes annotated directly: acts upstream of or within, IEA (18):
- CD36_81040 (uncharacterized protein)
- GIM5 (Gim5p)
- CD36_51860 (uncharacterized protein)
- CD36_85520 (uncharacterized protein)
- CD36_34010 (uncharacterized protein)
- CD36_61570 (uncharacterized protein)
- CD36_50380 (uncharacterized protein)
- CYP1 (peptidylprolyl isomerase)
- YDJ1 (type I HSP40 co-chaperone)
- MDJ1 (Mdj1p)
- CDC37 (Cdc37p)
- CD36_10150 (aspartyl aminopeptidase)
- CD36_10420 (tubulin-binding prefolding complex subunit)
- CD36_85090 (tubulin-binding prefolding complex subunit)
- CD36_45330 (tubulin-binding prefolding complex subunit)
- SSC1 (Hsp70 family ATPase)
- MGE1 (Mge1p)
- HSP60 (chaperone ATPase)

Further genes annotated to more specific terms (2):
CD36_42130, HSP104
